Organism: Bos taurus
Source: Gene Ontology annotations
Aspect: molecular function
Evidence codes: IBA biological aspect of ancestor; IEA electronic annotation

Genes annotated directly (2):
- KCND1 (potassium voltage-gated channel subfamily D member 1): enables, IBA; IEA
- KCND2 (potassium voltage-gated channel subfamily D member 2): enables, IBA

GO term: A-type (transient outward) potassium channel activity
Enables the transmembrane transfer of a potassium ion by an outwardly-rectifying voltage-gated channel that produces a transient outward current upon a step change in membrane potential.
Identifier: GO:0005250
Parent terms: is a outward rectifier potassium channel activity
